microRNA set: TOM1L2
Species: Homo sapiens
Database: miEAA, NPInter mature

microRNAs (4):
hsa-miR-141-3p, hsa-miR-200a-3p, hsa-miR-485-3p, hsa-miR-6884-5p
